microRNA set: integrin complex (GO:0008305)
Species: Homo sapiens
Database: miEAA, GO Annotations indirect mature

microRNAs (448):
hsa-let-7a-3p hsa-let-7a-5p hsa-let-7b-3p hsa-let-7b-5p hsa-let-7c-5p hsa-let-7d-5p hsa-let-7e-5p hsa-let-7f-1-3p hsa-let-7f-5p hsa-let-7g-5p hsa-let-7i-5p hsa-miR-1-3p hsa-miR-101-3p hsa-miR-103a-3p hsa-miR-106a-5p hsa-miR-106b-5p hsa-miR-107 hsa-miR-122-3p hsa-miR-1225-3p hsa-miR-1226-3p hsa-miR-1229-3p hsa-miR-1233-3p hsa-miR-1236-3p hsa-miR-124-3p hsa-miR-1247-3p
hsa-miR-1249-5p hsa-miR-1255a hsa-miR-1255b-5p hsa-miR-125a-3p hsa-miR-125b-1-3p hsa-miR-1273h-5p hsa-miR-1277-5p hsa-miR-1279 hsa-miR-1287-5p hsa-miR-1293 hsa-miR-1295b-5p hsa-miR-1297 hsa-miR-130b-3p hsa-miR-130b-5p hsa-miR-1321 hsa-miR-134-5p hsa-miR-135b-3p hsa-miR-136-3p hsa-miR-138-2-3p hsa-miR-140-3p hsa-miR-142-3p hsa-miR-143-3p hsa-miR-144-5p hsa-miR-145-5p hsa-miR-1468-3p
hsa-miR-146a-5p hsa-miR-148a-3p hsa-miR-148b-3p hsa-miR-149-3p hsa-miR-152-3p hsa-miR-154-3p hsa-miR-155-5p hsa-miR-15a-5p hsa-miR-15b-5p hsa-miR-16-5p hsa-miR-17-3p hsa-miR-17-5p hsa-miR-1827 hsa-miR-183-3p hsa-miR-183-5p hsa-miR-186-5p hsa-miR-188-5p hsa-miR-18a-5p hsa-miR-18b-5p hsa-miR-190a-3p hsa-miR-1910-5p hsa-miR-1912-3p hsa-miR-192-5p hsa-miR-194-5p hsa-miR-195-5p
hsa-miR-196a-3p hsa-miR-196a-5p hsa-miR-1976 hsa-miR-199a-3p hsa-miR-199a-5p hsa-miR-199b-3p hsa-miR-199b-5p hsa-miR-19a-3p hsa-miR-19b-1-5p hsa-miR-19b-3p hsa-miR-202-3p hsa-miR-204-5p hsa-miR-205-5p hsa-miR-20a-3p hsa-miR-20a-5p hsa-miR-20b-5p hsa-miR-21-5p hsa-miR-2114-5p hsa-miR-212-5p hsa-miR-215-5p hsa-miR-218-5p hsa-miR-221-5p hsa-miR-222-5p hsa-miR-223-3p hsa-miR-223-5p
hsa-miR-2278 hsa-miR-24-3p hsa-miR-25-3p hsa-miR-25-5p hsa-miR-2682-5p hsa-miR-26a-5p hsa-miR-26b-5p hsa-miR-297 hsa-miR-29a-3p hsa-miR-29b-3p hsa-miR-29c-3p hsa-miR-300 hsa-miR-302a-3p hsa-miR-302b-3p hsa-miR-302b-5p hsa-miR-302c-3p hsa-miR-302d-3p hsa-miR-302d-5p hsa-miR-302e hsa-miR-302f hsa-miR-3065-3p hsa-miR-3065-5p hsa-miR-30a-3p hsa-miR-30a-5p hsa-miR-30b-3p
hsa-miR-30c-1-3p hsa-miR-30c-2-3p hsa-miR-30c-5p hsa-miR-30d-3p hsa-miR-30e-3p hsa-miR-31-5p hsa-miR-3121-5p hsa-miR-3122 hsa-miR-3126-3p hsa-miR-3130-5p hsa-miR-3133 hsa-miR-3162-5p hsa-miR-3173-3p hsa-miR-3176 hsa-miR-3183 hsa-miR-3189-3p hsa-miR-3190-5p hsa-miR-32-5p hsa-miR-320a-3p hsa-miR-329-3p hsa-miR-330-5p hsa-miR-335-5p hsa-miR-338-3p hsa-miR-33a-5p hsa-miR-33b-5p
hsa-miR-34a-5p hsa-miR-34b-5p hsa-miR-34c-5p hsa-miR-3529-3p hsa-miR-3609 hsa-miR-3612 hsa-miR-3613-3p hsa-miR-362-3p hsa-miR-3622b-5p hsa-miR-363-3p hsa-miR-363-5p hsa-miR-3652 hsa-miR-3659 hsa-miR-3661 hsa-miR-367-3p hsa-miR-3682-3p hsa-miR-3689a-3p hsa-miR-3689b-3p hsa-miR-3689c hsa-miR-371a-5p hsa-miR-371b-5p hsa-miR-372-3p hsa-miR-372-5p hsa-miR-373-3p hsa-miR-373-5p
hsa-miR-375-3p hsa-miR-376a-3p hsa-miR-376a-5p hsa-miR-376b-3p hsa-miR-377-5p hsa-miR-378a-5p hsa-miR-381-3p hsa-miR-382-3p hsa-miR-383-3p hsa-miR-3910 hsa-miR-3913-5p hsa-miR-3919 hsa-miR-3922-3p hsa-miR-3924 hsa-miR-3926 hsa-miR-3929 hsa-miR-3934-5p hsa-miR-3941 hsa-miR-424-5p hsa-miR-4257 hsa-miR-4263 hsa-miR-4266 hsa-miR-4267 hsa-miR-4279 hsa-miR-4284
hsa-miR-4292 hsa-miR-4302 hsa-miR-4308 hsa-miR-432-3p hsa-miR-4325 hsa-miR-4430 hsa-miR-4433a-3p hsa-miR-4452 hsa-miR-4457 hsa-miR-4458 hsa-miR-4465 hsa-miR-4468 hsa-miR-4478 hsa-miR-4482-5p hsa-miR-4483 hsa-miR-4493 hsa-miR-449a hsa-miR-449b-5p hsa-miR-449c-5p hsa-miR-4500 hsa-miR-4501 hsa-miR-4505 hsa-miR-4506 hsa-miR-450a-1-3p hsa-miR-452-3p
hsa-miR-452-5p hsa-miR-4521 hsa-miR-4537 hsa-miR-4539 hsa-miR-455-3p hsa-miR-4639-3p hsa-miR-4652-3p hsa-miR-4658 hsa-miR-4666a-3p hsa-miR-4667-3p hsa-miR-4668-5p hsa-miR-4694-5p hsa-miR-4695-5p hsa-miR-4697-3p hsa-miR-4709-3p hsa-miR-4716-3p hsa-miR-4720-3p hsa-miR-4720-5p hsa-miR-4722-3p hsa-miR-4723-3p hsa-miR-4723-5p hsa-miR-4728-5p hsa-miR-4729 hsa-miR-4733-3p hsa-miR-4735-3p
hsa-miR-4739 hsa-miR-4740-3p hsa-miR-4753-3p hsa-miR-4756-5p hsa-miR-4764-3p hsa-miR-4779 hsa-miR-4789-3p hsa-miR-4789-5p hsa-miR-4796-3p hsa-miR-4799-3p hsa-miR-4799-5p hsa-miR-4804-3p hsa-miR-484 hsa-miR-485-5p hsa-miR-486-3p hsa-miR-487a-3p hsa-miR-497-5p hsa-miR-5000-5p hsa-miR-5001-3p hsa-miR-5004-3p hsa-miR-5010-3p hsa-miR-5011-5p hsa-miR-5094 hsa-miR-511-3p hsa-miR-513c-5p
hsa-miR-514b-5p hsa-miR-515-5p hsa-miR-519d-3p hsa-miR-519d-5p hsa-miR-519e-5p hsa-miR-520a-3p hsa-miR-520b-3p hsa-miR-520c-3p hsa-miR-520d-3p hsa-miR-520d-5p hsa-miR-520e-3p hsa-miR-520f-3p hsa-miR-524-5p hsa-miR-526b-3p hsa-miR-539-5p hsa-miR-548a-5p hsa-miR-548ab hsa-miR-548ac hsa-miR-548ad-5p hsa-miR-548ae-5p hsa-miR-548ah-5p hsa-miR-548aj-5p hsa-miR-548ak hsa-miR-548am-5p hsa-miR-548ap-5p
hsa-miR-548aq-5p hsa-miR-548ar-5p hsa-miR-548as-5p hsa-miR-548at-5p hsa-miR-548au-5p hsa-miR-548aw hsa-miR-548ay-5p hsa-miR-548az-5p hsa-miR-548b-5p hsa-miR-548bb-3p hsa-miR-548bb-5p hsa-miR-548c-3p hsa-miR-548c-5p hsa-miR-548d-3p hsa-miR-548d-5p hsa-miR-548f-5p hsa-miR-548g-5p hsa-miR-548h-3p hsa-miR-548h-5p hsa-miR-548i hsa-miR-548j-5p hsa-miR-548l hsa-miR-548n hsa-miR-548o-5p hsa-miR-548s
hsa-miR-548t-5p hsa-miR-548w hsa-miR-548x-5p hsa-miR-548y hsa-miR-548z hsa-miR-5582-5p hsa-miR-5585-5p hsa-miR-5588-5p hsa-miR-5589-3p hsa-miR-559 hsa-miR-567 hsa-miR-5680 hsa-miR-5693 hsa-miR-5695 hsa-miR-5698 hsa-miR-574-5p hsa-miR-576-5p hsa-miR-5787 hsa-miR-579-3p hsa-miR-580-3p hsa-miR-590-5p hsa-miR-603 hsa-miR-605-3p hsa-miR-6086 hsa-miR-6089
hsa-miR-6126 hsa-miR-615-3p hsa-miR-616-5p hsa-miR-631 hsa-miR-636 hsa-miR-640 hsa-miR-647 hsa-miR-649 hsa-miR-6499-3p hsa-miR-650 hsa-miR-6501-3p hsa-miR-6507-5p hsa-miR-6513-3p hsa-miR-6513-5p hsa-miR-6515-3p hsa-miR-6516-5p hsa-miR-652-5p hsa-miR-656-3p hsa-miR-658 hsa-miR-664b-3p hsa-miR-665 hsa-miR-6727-3p hsa-miR-6732-5p hsa-miR-6744-5p hsa-miR-6745
hsa-miR-6747-3p hsa-miR-6752-5p hsa-miR-6756-5p hsa-miR-6757-5p hsa-miR-6760-5p hsa-miR-6766-5p hsa-miR-6769b-3p hsa-miR-6778-3p hsa-miR-6779-5p hsa-miR-6780a-3p hsa-miR-6780a-5p hsa-miR-6785-5p hsa-miR-6787-3p hsa-miR-6788-5p hsa-miR-6790-3p hsa-miR-6790-5p hsa-miR-6791-3p hsa-miR-6791-5p hsa-miR-6794-3p hsa-miR-6794-5p hsa-miR-6797-5p hsa-miR-6799-5p hsa-miR-6807-5p hsa-miR-6821-3p hsa-miR-6825-5p
hsa-miR-6829-3p hsa-miR-6836-3p hsa-miR-6838-5p hsa-miR-6840-3p hsa-miR-6842-3p hsa-miR-6842-5p hsa-miR-6844 hsa-miR-6846-3p hsa-miR-6847-5p hsa-miR-6865-3p hsa-miR-6867-5p hsa-miR-6870-5p hsa-miR-6878-3p hsa-miR-6881-3p hsa-miR-6883-5p hsa-miR-6884-5p hsa-miR-6885-3p hsa-miR-6887-3p hsa-miR-6891-5p hsa-miR-6894-5p hsa-miR-7-1-3p hsa-miR-7-2-3p hsa-miR-7106-5p hsa-miR-7110-5p hsa-miR-7111-3p
hsa-miR-7111-5p hsa-miR-7159-5p hsa-miR-7160-5p hsa-miR-7162-3p hsa-miR-759 hsa-miR-764 hsa-miR-769-5p hsa-miR-7703 hsa-miR-7977 hsa-miR-8062 hsa-miR-8064 hsa-miR-8073 hsa-miR-8485 hsa-miR-873-5p hsa-miR-887-5p hsa-miR-889-3p hsa-miR-891b hsa-miR-9-3p hsa-miR-92a-3p hsa-miR-92b-3p hsa-miR-93-5p hsa-miR-98-3p hsa-miR-98-5p
